# herc5

Organism: Homo sapiens
Source: Harmonizome dataset GeneRIF Biological Term Annotations
Set type: biological term
Association: gene-biological term associations from literature-supported statements describing functions of genes
Measurement: association by literature curation

HECT and RLD domain containing E3 ubiquitin protein ligase 5. This gene is a member of the HERC family of ubiquitin ligases and encodes a protein with a HECT domain and five RCC1 repeats. Pro-inflammatory cytokines upregulate expression of this gene in endothelial cells. The protein localizes to the cytoplasm and perinuclear region and functions as an interferon-induced E3 protein ligase that mediates ISGylation of protein targets. The gene lies in a cluster of HERC family genes on chromosome 4. [provided by RefSeq, Jul 2008] (NCBI Entrez Gene Database, 51191)

Genes (4):
HERC5, ISG15, NME2, IRF3
